Organism: Homo sapiens
Source: Gene Ontology annotations
Aspect: biological process
Evidence codes: IBA biological aspect of ancestor; IDA direct assay; IEA electronic annotation; ISS sequence or structural similarity

Genes annotated directly (6):
- CD3D (CD3 delta subunit of T-cell receptor complex): involved in, ISS; IBA; IEA
- CD3E (CD3 epsilon subunit of T-cell receptor complex): involved in, IBA
- CD3G (CD3 gamma subunit of T-cell receptor complex): involved in, IBA
- NFATC3 (nuclear factor of activated T cells 3): involved in, ISS
- SHH (sonic hedgehog signaling molecule): involved in, ISS; IEA
- ZAP70 (zeta chain of T cell receptor associated protein kinase 70): acts upstream of or within, IDA PMID:7630421 | involved in, IEA

GO term: positive thymic T cell selection
The process of sparing immature T cells in the thymus which react with self-MHC protein complexes with low affinity levels from apoptotic death.
Identifier: GO:0045059
Synonyms: positive thymic T lymphocyte selection; positive thymic T-cell selection; positive thymic T-lymphocyte selection
Parent terms: is a positive T cell selection; is a thymic T cell selection
